Organism: Caenorhabditis elegans
Source: WormEnrichr library RNAi Phenotypes WormBase 2018
Set type: genes associated with a phenotype

Genes (98):
- air-2 (Aurora/IPL1-related protein kinase 2)
- arp-6 (Actin-like protein C08B11.6)
- arx-2 (Actin-related protein 2)
- atl-1 (Serine/threonine-protein kinase ATR;non-specific serine/threonine protein kinase)
- atx-2 (Ataxin-2 homolog;Sm domain-containing protein)
- bir-1 (Chromosomal passenger complex protein bir-1)
- bud-13 (BUD13 homolog)
- C08B11.9 (uncharacterized protein)
- C17G10.1 (uS12 prolyl 3-hydroxylase)
- C30G12.6 (uncharacterized protein)
- cdc-48.1 (Transitional endoplasmic reticulum ATPase homolog 1)
- cdc-48.2 (Transitional endoplasmic reticulum ATPase homolog 2)
- cdk-1 (Cyclin-dependent kinase 1)
- cdk-4 (Cyclin-dependent kinase 4 homolog)
- chk-2 (Serine/threonine-protein kinase chk-2)
- chkr-2 (non-specific serine/threonine protein kinase)
- cir-1 (CBF1-interacting co-repressor CIR N-terminal domain-containing protein)
- cks-1 (Cyclin-dependent kinases regulatory subunit)
- coh-3 (Rad21/Rec8-like protein C-terminal eukaryotic domain-containing protein)
- coh-4 (Rad21/Rec8-like protein C-terminal eukaryotic domain-containing protein)
- cor-1 (Coronin-like protein cor-1)
- dao-5 (Nucleolar protein dao-5)
- dcr-1 (Death-promoting deoxyribonuclease)
- dhc-1 (Dynein heavy chain, cytoplasmic)
- elac-2 (Zinc phosphodiesterase ELAC protein 2 homolog;ribonuclease Z)
- emb-27 (Cell division cycle protein 16 homolog)
- ess-2 (Splicing factor ESS-2)
- F13D12.5 (uncharacterized protein)
- F25G6.9 (Signal recognition particle 14 kDa protein)
- F35A5.8 (BAR domain-containing protein;SH3 domain-containing GRB2-like protein B1)
- fbxa-107 (F-box domain-containing protein)
- fbxa-108 (F-box domain-containing protein)
- fbxa-6 (F-box domain-containing protein)
- fln-1 (Calponin-homology (CH) domain-containing protein;FiLamiN (actin binding protein) homolog)
- fzr-1 (Fizzy-related protein homolog)
- gck-1 (Germinal center kinase 1;non-specific serine/threonine protein kinase)
- gcna-1 (Germ cell nuclear acidic-1 protein)
- gsp-2 (Serine/threonine-protein phosphatase PP1-beta)
- H31G24.3 (BTB domain-containing protein)
- hcp-2 (HoloCentric chromosome binding Protein)
- hil-2 (Histone H1.2)
- hil-5 (Histone H1.5)
- him-17 (High Incidence of Males (increased X chromosome loss))
- hmg-1.2 (High mobility group protein 1.2)
- hpo-9 (BTB/POZ domain-containing protein 9)
- hrpk-1 (Heterogeneous nuclear ribonucleoprotein K homolog)
- hus-1 (Checkpoint protein)
- ifa-1 (Intermediate filament protein A;Intermediate filament protein ifa-1)
- ima-3 (Importin subunit alpha-3)
- kel-8 (BACK domain-containing protein;BTB domain-containing protein;Kelch-like protein 8)
- klp-15 (Kinesin motor domain-containing protein)
- klp-16 (Kinesin motor domain-containing protein)
- klp-18 (Kinesin motor domain-containing protein)
- let-70 (Ubiquitin-conjugating enzyme E2 2)
- lex-1 (Tat-binding homolog 7)
- mbk-2 (Dual specificity tyrosine-phosphorylation-regulated kinase mbk-2)
- mlc-4 (Myosin regulatory light chain)
- mob-4 (MOB-like protein phocein)
- mrg-1 (Mortality factor related protein 1)
- noca-1 (Non-centrosomal microtubule array protein 1)
- npr-30 (G-protein coupled receptors family 1 profile domain-containing protein)
- ogr-2 (SPK domain-containing protein)
- ooc-5 (Torsin-like protein)
- parg-1 (Poly(ADP-ribose) glycohydrolase 1;poly(ADP-ribose) glycohydrolase)
- pch-2 (Putative pachytene checkpoint protein 2)
- pes-7 (Calponin-homology (CH) domain-containing protein)
- plk-1 (Serine/threonine-protein kinase plk-1)
- pola-1 (DNA polymerase)
- prp-38 (Pre-mRNA-splicing factor 38)
- rad-50 (DNA repair protein rad-50;Zinc-hook domain-containing protein)
- rad-51 (DNA repair protein RAD51 homolog)
- rec-8 (Meiotic recombination protein rec-8)
- rme-1 (Dynamin-type G domain-containing protein)
- rpa-2 (Replication protein A C-terminal domain-containing protein)
- rsa-1 (Serine/threonine-protein phosphatase 2A regulatory subunit rsa-1)
- scc-2 (Nipped-B-like protein scc-2)
- sec-3 (Exocyst complex component 1)
- set-2 (Histone-lysine N-methyltransferase set-2)
- sgo-1 (Shugoshin)
- skr-2 (Skp1-related protein)
- smc-5 (Structural maintenance of chromosomes protein 5)
- snx-1 (PX domain-containing protein)
- spig-18 (DUF4440 domain-containing protein)
- srgp-1 (Rho-GAP domain-containing protein)
- stau-1 (DRBM domain-containing protein)
- syp-1 (uncharacterized protein)
- syp-2 (Biogenesis of lysosome-related organelles complex 1 subunit 1)
- syp-3 (Synaptonemal complex protein 3)
- thoc-2 (THO complex subunit 2)
- top-3A (DNA topoisomerase 3)
- unc-44 (AO66 ankyrin;Ankyrin-2;Trans-sialidase;UNC-44;ZU5 domain-containing protein)
- unc-71 (Disintegrin and metalloproteinase domain-containing protein unc-71)
- wbp-11 (WW domain-binding protein wbp-11)
- xnd-1 (X chromosome NonDisjunction factor)
- Y43E12A.3 (BTB domain-containing protein)
- Y53C12B.1 (U3 small nucleolar RNA-associated protein 13 C-terminal domain-containing protein)
- Y54E10A.6 (B3/B4 tRNA-binding domain-containing protein)
- Y71G12B.27 (Cyclin-dependent kinases regulatory subunit)

Gene list: meiosis variant WBPhenotype:0000775
